GO term: RNA polymerase III type 3 promoter sequence-specific DNA binding
Species: Arabidopsis thaliana
Database: Gene Ontology annotations
Description: Binding to a sequence of DNA that is a part of a type 3 promoter that controls transcription by RNA polymerase III (Pol III). A type 3 Pol III promoter is composed of elements upstream of the transcription start site, including a TATA box. The human U6 snRNA gene has a type 3 promoter. Type 3 Pol III promoters have not been observed in S. cerevisiae.
Identifier: GO:0001006
Parent terms: is a RNA polymerase III cis-regulatory region sequence-specific DNA binding
Aspect: molecular function
Evidence codes: IBA biological aspect of ancestor

Genes annotated directly: enables, IBA (6):
- AT2G45100 (Cyclin/Brf1-like TBP-binding protein)
- AT4G35540 (POLLEN-EXPRESSED TRANSCRIPTION FACTOR 2)
- AT4G39160 (Homeodomain-like superfamily protein)
- MEE65 (Cyclin/Brf1-like TBP-binding protein)
- MYB4R1 (myb domain protein 4r1)
- SRD2 (snRNA activating complex family protein)
